GO term: phosphatidylinositol-mediated signaling
Species: Caenorhabditis elegans
Database: Gene Ontology annotations
Description: The series of molecular signals in which a cell uses a phosphatidylinositol-mediated signaling to convert a signal into a response. Phosphatidylinositols include phosphatidylinositol (PtdIns) and its phosphorylated derivatives.
Identifier: GO:0048015
Synonyms: phosphatidylinositol-mediated signal transduction; phosphatidylinositol-mediated signalling; phosphoinositide-mediated signaling; phosphoinositide-mediated signalling
Parent terms: is a intracellular signal transduction
Aspect: biological process
Evidence codes: IBA biological aspect of ancestor

Genes annotated directly: involved in, IBA (10):
- age-1 (Phosphatidylinositol 3-kinase age-1)
- egl-8 (1-phosphatidylinositol 4,5-bisphosphate phosphodiesterase;1-phosphatidylinositol 4,5-bisphosphate phosphodiesterase beta egl-8;Phosphoinositide phospholipase C)
- pifk-1A (1-phosphatidylinositol 4-kinase;PhosphoInositide Four Kinase (PI-4 Kinase))
- pifk-1B (Phosphatidylinositol 4-kinase beta)
- piki-1 (Phosphatidylinositol 3-kinase piki-1)
- plc-1 (1-phosphatidylinositol 4,5-bisphosphate phosphodiesterase epsilon-1;Phosphoinositide phospholipase C)
- plc-2 (Phosphoinositide phospholipase C)
- plc-3 (1-phosphatidylinositol 4,5-bisphosphate phosphodiesterase gamma plc-3)
- pll-1 (Phosphoinositide phospholipase C)
- vps-34 (Phosphatidylinositol 3-kinase catalytic subunit type 3)
